Organism: Candida albicans SC5314
Source: Candida Genome Database phenotype annotations

Genes whose perturbation gives this phenotype (2):
- YHB1 (Yhb1p): null, homozygous diploid, classical genetics PMID:15189992; null, homozygous diploid, classical genetics, sensitivity is not enhanced by econazole, which inhibits enzyme activity in vitro PMID:15855504; null, homozygous diploid, classical genetics PMID:16030247
- CTA4 (oleate-activated transcription factor): null, homozygous diploid, classical genetics PMID:18083829

Phenotype: resistance to chemicals: decreased (nitrosyl)
Parent terms: is a resistance to chemicals: decreased
